# cerebellum posterior vermis

Organism: Mus musculus
Source: Alliance of Genome Resources curated wild-type expression
Aspect: anatomical structure

Genes expressed here (1):
- Acp2 (acid phosphatase 2, lysosomal): (TS28, immunohistochemistry) PMID:23780826

Identifier: EMAPA:36845
Parent terms: part of cerebellum vermis; part of cerebellum posterior lobe
